Organism: Homo sapiens
Source: Harmonizome dataset GeneRIF Biological Term Annotations
Set type: biological term
Association: gene-biological term associations from literature-supported statements describing functions of genes
Measurement: association by literature curation

Genes (8):
RNASE3 MMP3 RFXAP MMP9 CFL1 ACKR3 TNF TAPBP

Gene list: bare
